Junctional Epidermolysis Bullosa 2A, Intermediate
Rattus norvegicus, Rat Genome Database disease ontology annotations

Identifier: DOID:9001245
Synonyms: intermediate junctional epidermolysis bullosa 2A; JEB2A; Junctional Epidermolysis Bullosa 2A, Generalized Intermediate; Junctional Epidermolysis Bullosa 2A, Non-Herlitz Type
Parent terms: is a junctional epidermolysis bullosa non-Herlitz type
Evidence codes: ISO sequence orthology

Genes annotated directly (1):
- Lama3 (laminin subunit alpha 3): ISO from OMIM; ISO from ClinVar PMID:10366601
